Organism: Homo sapiens
Source: Rat Genome Database disease ontology annotations
Evidence codes: EXP inferred from experiment; IAGP association of genotype and phenotype; IEP expression pattern; ISO sequence orthology

Genes annotated directly (20):
- MIA (MIA SH3 domain containing): ISO PMID:20579363
- POMC (proopiomelanocortin): EXP from CTD PMID:4326745
- F5 (coagulation factor V): IAGP PMID:16968732
- VWF (von Willebrand factor): IEP PMID:25362875
- MIR23A (microRNA 23a): ameliorates, ISO PMID:29039554
- GSTT1 (glutathione S-transferase theta 1): susceptibility, IAGP PMID:23590899
- HIF1A (hypoxia inducible factor 1 subunit alpha): ISO PMID:26261616
- ABCB1 (ATP binding cassette subfamily B member 1): susceptibility, IAGP PMID:28422712
- LRP5 (LDL receptor related protein 5): treatment, ISO PMID:24510055
- PLAT (plasminogen activator, tissue type): IAGP PMID:24025446
- TRPV4 (transient receptor potential cation channel subfamily V member 4): EXP from CTD; IAGP from ClinVar; IAGP from OMIM; 1 more
- F2 (coagulation factor II, thrombin): IAGP PMID:16968732
- A2M (alpha-2-macroglobulin): ISO PMID:20579363
- GSTM1 (glutathione S-transferase mu 1): IAGP PMID:23590899
- RUNX2 (RUNX family transcription factor 2): susceptibility, IAGP PMID:28476574
- NOS3 (nitric oxide synthase 3): susceptibility, IAGP PMID:28422712
- COL2A1 (collagen type II alpha 1 chain): EXP from CTD; IAGP from ClinVar; IAGP from OMIM; 11 more
- TFPI (tissue factor pathway inhibitor): ISO PMID:23063054 | susceptibility, IAGP PMID:18695356
- CAT (catalase): susceptibility, IAGP PMID:18353692
- IL23R (interleukin 23 receptor): susceptibility, IAGP PMID:28422712

Further genes annotated to more specific terms (4):
TMEM208 CUL4B NEK9 GNAS

Disease: Femur Head Necrosis
Aseptic or avascular necrosis of the femoral head. The major types are idiopathic (primary), as a complication of fractures or dislocations, and LEGG-CALVE-PERTHES DISEASE.
Identifier: DOID:9003049
Synonyms: ANFH; Aseptic Necrosis of Femur Head; Avascular Necrosis Of Femoral Head, Primary; Avascular Necrosis of Femur Head; FEMORAL HEAD, ASEPTIC NECROSIS OF; Femoral Head, Avascular Necrosis Of
Parent terms: is a osteonecrosis
Child terms with annotated genes: Legg-Calve-Perthes disease (5)
